# regulation of neurotransmitter receptor localization to postsynaptic specialization membrane (GO:0098696)

Organism: Homo sapiens
Source: miEAA, GO Annotations indirect mature

microRNAs (196):
hsa-miR-7703, hsa-miR-6808-5p, hsa-miR-4284, hsa-miR-18a-5p, hsa-miR-935, hsa-miR-4671-3p, hsa-miR-3065-3p, hsa-miR-203a-5p, hsa-miR-4467, hsa-miR-548x-3p, hsa-miR-6827-3p, hsa-let-7b-5p, hsa-miR-548a-5p, hsa-miR-4756-5p, hsa-miR-215-5p, hsa-miR-4470, hsa-miR-181a-5p, hsa-miR-654-5p, hsa-miR-6514-3p, hsa-miR-3689c, hsa-miR-541-3p, hsa-miR-18b-5p, hsa-miR-185-5p, hsa-miR-3160-3p, hsa-miR-6791-5p,
hsa-miR-548av-3p, hsa-miR-6130, hsa-miR-32-3p, hsa-miR-302c-3p, hsa-miR-6128, hsa-miR-548d-5p, hsa-miR-6799-5p, hsa-miR-548aq-5p, hsa-miR-548c-5p, hsa-miR-362-3p, hsa-miR-325, hsa-miR-214-5p, hsa-miR-5692c, hsa-miR-340-3p, hsa-miR-548az-3p, hsa-miR-5000-5p, hsa-miR-6785-5p, hsa-miR-548f-3p, hsa-miR-337-3p, hsa-miR-548aq-3p, hsa-miR-4486, hsa-miR-4510, hsa-miR-4306, hsa-miR-548i, hsa-miR-708-5p,
hsa-miR-6883-5p, hsa-miR-6847-3p, hsa-miR-559, hsa-miR-203a-3p, hsa-miR-548j-3p, hsa-miR-329-3p, hsa-miR-143-3p, hsa-miR-412-3p, hsa-miR-6837-3p, hsa-miR-6127, hsa-miR-548ar-3p, hsa-miR-3139, hsa-miR-6786-5p, hsa-miR-6865-3p, hsa-miR-6780a-5p, hsa-miR-548bb-5p, hsa-miR-450b-5p, hsa-miR-1268b, hsa-miR-3689b-3p, hsa-miR-585-3p, hsa-miR-1908-3p, hsa-miR-4533, hsa-miR-548as-5p, hsa-miR-548y, hsa-miR-6731-5p,
hsa-miR-4761-5p, hsa-miR-663a, hsa-miR-548ab, hsa-miR-139-5p, hsa-miR-557, hsa-miR-6893-5p, hsa-miR-548h-5p, hsa-miR-1268a, hsa-miR-548p, hsa-miR-5197-5p, hsa-miR-28-5p, hsa-miR-3175, hsa-miR-5193, hsa-miR-551b-5p, hsa-miR-6822-5p, hsa-miR-4496, hsa-miR-5692b, hsa-miR-181d-5p, hsa-miR-548o-3p, hsa-miR-1233-5p, hsa-miR-636, hsa-miR-548a-3p, hsa-miR-8064, hsa-let-7a-5p, hsa-miR-3612,
hsa-miR-548ak, hsa-miR-4728-5p, hsa-miR-1827, hsa-miR-548ar-5p, hsa-miR-548o-5p, hsa-miR-548j-5p, hsa-miR-548am-5p, hsa-miR-1321, hsa-miR-142-3p, hsa-miR-6778-5p, hsa-miR-3202, hsa-miR-650, hsa-miR-26b-5p, hsa-miR-411-5p, hsa-miR-19a-3p, hsa-miR-4722-5p, hsa-miR-520f-3p, hsa-miR-6771-3p, hsa-miR-6750-5p, hsa-miR-17-3p, hsa-miR-759, hsa-miR-7161-5p, hsa-miR-1252-5p, hsa-miR-30b-3p, hsa-miR-6754-3p,
hsa-miR-1299, hsa-miR-6770-3p, hsa-miR-4799-5p, hsa-miR-4667-3p, hsa-miR-3680-3p, hsa-miR-548ae-3p, hsa-miR-6779-5p, hsa-miR-548au-5p, hsa-miR-10a-3p, hsa-miR-4735-3p, hsa-miR-5003-3p, hsa-miR-7106-5p, hsa-miR-4418, hsa-miR-6811-3p, hsa-miR-509-5p, hsa-miR-548am-3p, hsa-miR-512-3p, hsa-miR-4684-5p, hsa-miR-4471, hsa-miR-548ae-5p, hsa-miR-1199-3p, hsa-miR-3689a-3p, hsa-miR-149-3p, hsa-miR-4739, hsa-miR-6715a-3p,
hsa-miR-8059, hsa-miR-8485, hsa-miR-125a-3p, hsa-miR-196a-3p, hsa-miR-4632-3p, hsa-miR-483-5p, hsa-miR-1273h-5p, hsa-miR-1277-5p, hsa-miR-24-3p, hsa-miR-507, hsa-miR-548e-3p, hsa-miR-8077, hsa-miR-548ay-5p, hsa-miR-651-3p, hsa-miR-615-3p, hsa-miR-122b-5p, hsa-miR-6873-5p, hsa-miR-548ah-3p, hsa-miR-361-5p, hsa-miR-4473, hsa-miR-6133, hsa-miR-4644, hsa-miR-548aj-3p, hsa-miR-548b-5p, hsa-miR-509-3-5p,
hsa-miR-548c-3p, hsa-miR-548ad-5p, hsa-miR-8085, hsa-miR-4325, hsa-miR-875-3p, hsa-miR-628-3p, hsa-miR-192-5p, hsa-miR-940, hsa-miR-4292, hsa-miR-548ap-5p, hsa-miR-548w, hsa-miR-1272, hsa-miR-1279, hsa-miR-19b-3p, hsa-miR-5192, hsa-miR-7977, hsa-miR-548au-3p, hsa-let-7e-5p, hsa-miR-6129, hsa-miR-135a-3p, hsa-miR-548u
